Organism: Mus musculus
Source: Gene Ontology annotations
Aspect: biological process
Further genes annotated only to more specific terms: 538
Evidence codes: IDA direct assay; IEA electronic annotation

Genes annotated directly (2):
- Fdps (farnesyl diphosphate synthetase): involved in, IDA PMID:23180723; IDA PMID:3189812
- Prps1l1 (phosphoribosyl pyrophosphate synthetase 1-like 1): involved in, IEA

GO term: organophosphate biosynthetic process
The chemical reactions and pathways resulting in the biosynthesis of deoxyribose phosphate, the phosphorylated sugar 2-deoxy-erythro-pentose.
Identifier: GO:0090407
Parent terms: is a biosynthetic process; is a organophosphate metabolic process
Child terms with annotated genes: phospholipid biosynthetic process (208); thiamine diphosphate biosynthetic process (5); molybdopterin cofactor biosynthetic process (6); inositol phosphate biosynthetic process (14); phosphagen biosynthetic process (5); pyridoxal 5'-phosphate biosynthetic process (2); glyceraldehyde-3-phosphate biosynthetic process (12); glycerol-3-phosphate biosynthetic process (5); deoxyribose phosphate biosynthetic process (21); ribose phosphate biosynthetic process (176); carbamoyl phosphate biosynthetic process (1); D-xylulose 5-phosphate biosynthetic process (1); nucleoside phosphate biosynthetic process (289)
